immune response-activating cell surface receptor signaling pathway
Canis lupus familiaris, Gene Ontology annotations

The series of molecular signals initiated by an extracellular ligand binding to a receptor on the surface of a cell, leading to the activation or perpetuation of an immune response.

Identifier: GO:0002429
Synonyms: activation of immune response by cell surface receptor signaling pathway; immune response-activating cell surface receptor signalling pathway
Parent terms: is a immune response-activating signaling pathway; is a immune response-regulating cell surface receptor signaling pathway
Child terms with annotated genes: innate immune response activating cell surface receptor signaling pathway (32); complement receptor mediated signaling pathway (12); Fc receptor mediated stimulatory signaling pathway (6); antigen receptor-mediated signaling pathway (73)
Aspect: biological process
Evidence codes: IBA biological aspect of ancestor; IEA electronic annotation

Genes annotated directly (3):
- ABL1 (ABL proto-oncogene 1, non-receptor tyrosine kinase): involved in, IEA
- NCR3 (natural cytotoxicity triggering receptor 3): involved in, IEA; IBA
- BAG6 (BAG cochaperone 6): involved in, IEA

Further genes annotated to more specific terms (120):
PTPRC, ZAP70, SLC39A6, LCK, TIRAP, LAX1, PRKD2, BLK, AP3B1, FFAR2, C5AR2, ECSIT, SKAP1, BTN2A2, TXK, GPR33, C3, LOC482199, CHUK, LOC100856021, TEC, BCL2, LTB4R, MALT1, PRKCB,
BTNL2, LOC100683252, LOC482200, DENND1B, PTGDR2, LIME1, CTLA4, A0A8I3PXC6, LOC119877539, A0A8I3RZG6, TNIP2, CD14, TLR2, CD3G, SOS1, PLCG2, CD276, SH2B2, C5AR1, CD19, RELA, CD247, A0A8I3P5W8, CD3D, KLRD1,
OAS1, THEMIS, PRKCE, PIK3AP1, C3AR1, NR4A3, ITK, RC3H2, CD79A, LOC119866326, NFAM1, IRAK1, SPPL3, RC3H1, CMKLR1, LCP2, RGCC, CMKLR2, ERMAP, CD79B, MOG, WNK1, FCER2, FPR2, BTN1A1,
SYK, MYD88, THEMIS2, RAB11FIP2, IRAK2, A0A8I3NH79, BCL10, NFKBIA, A0A8I3P6P0, FCER1G, TLR4, EIF2B2, A0A8I3PNS2, GATA3, SIVA1, ICOSLG, CD3E, IFNG, RIPK2, PTPN22, RNF31, LBP, BTNL9, CD28, EIF2B1,
TLR5, LAT2, MYO1G, NFKBIZ, KHDRBS1, CD4, NOS2, FYB1, LAT, BTK, EIF2B5, VTCN1, CLEC2B, IRF3, PRAM1, NFATC2, TRIL, GPLD1, LY96, S100A14
